Organism: Homo sapiens
Source: Harmonizome dataset GO Biological Process Annotations 2015
Set type: biological process

Genes (139):
ABL1, AK1, APBB1, APBB2, APC, ATM, BARD1, BRINP1, BRINP2, BRINP3, BTG4, CAB39, CAB39L, CALR, CDC123, CDK6, CDK7, CDKN1A, CDKN1B, CDKN1C, CDKN2A, CDKN2B, CDKN2C, CDKN2D, CDKN3,
CGREF1, CGRRF1, CUL1, CUL2, CUL3, CUL4A, CUL5, CXCL8, DDIAS, DDIT3, DHCR24, DST, DUSP1, E4F1, EIF4G2, ERN1, ERN2, FAP, FASTKD4, FOXO4, FYRD1, GADD45A, GADD45GIP1, GAS1, GAS2,
GAS2L1, GAS2L2, GAS2L3, GAS6, GAS7, HBP1, HEPACAM, HRAS, IFNG, IFNW1, IL12A, IL12B, ILK, ING4, INHA, INHBA, IRF1, IRF6, JMY, KAT2B, KHDRBS1, KIF20B, KLLN, KMT2E, MACF1,
MAGI2, MAP2K1, MAP2K6, MAP3K20, MAPK12, MCPH1, MEN1, MFN2, MLF1, MSH2, MTBP, MYC, NBN, NKX3-1, NOTCH2, PA2G4, PKD1, PKD2, PLAGL1, PML, PNPT1, PPM1A, PPM1G, PPP1R15A, PPP1R9B,
PRKAA1, PRKAA2, PRKAB1, PRKAB2, PRKAG1, PRKAG2, PRKAG3, PRNP, RASSF1, RB1, RGCC, RHEB, RPRM, RPTOR, SART1, SESN1, SGSM3, SKIL, SMAD3, SOX2, STK11, STRADA, STRADB, TCF7L2, TGFB1,
TGFB2, TGFBR1, THBS1, TP53, TP53INP1, TP73, TSC1, TSC2, TSG101, UHMK1, VASH1, WDR6, WNT10B, ZFHX3

Gene list: cell cycle arrest
A regulatory process that halts progression through the cell cycle during one of the normal phases (G1, S, G2, M). (Gene Ontology, GO_0007050)
Link: http://amigo.geneontology.org/amigo/term/GO:0007050
